# preparations

Organism: Homo sapiens
Source: Harmonizome dataset GeneRIF Biological Term Annotations
Set type: biological term
Association: gene-biological term associations from literature-supported statements describing functions of genes
Measurement: association by literature curation

Genes (49):
HAS2, TNF, FGF7, IVL, APOH, AQP1, SLC12A7, PRNP, CYP3A4, EPHX1, IL1B, CHRM2, TLR9, COMMD1, F3, DEFB4A, SLC6A11, S100PBP, TGFB1, TLR4, PCSK7, PCSK5, CMBL, CGB7, IL10,
SLC16A1, SET, ADAM17, GAD2, TLR2, SLC16A4, FURIN, PCNA, SPRY2, CYP2B6, UNG, JAK2, CD74, MUC5B, PKD2, PON1, CHRNA7, ABCC2, GAD1, LGALS9, PLA2G7, SLC4A4, FCGR2B, CYBB
